Transcription factor: ZNF567 (zinc finger protein 567)
Species: Homo sapiens
Database: ChEA3 tissue library, innate immunity
Content: genes co-expressed with the factor in samples of this tissue

Co-expressed genes (300):
ZNF557, ZNF28, AC009977.1, CTC-454I21.3, ZNF674, POLK, RP11-157K17.5, RP11-176H8.1, ZNF773, FRMPD1, INGX, ZNF230, GPATCH1, TMEM105, ATP6V0A2, AC005752.10, PPHLN1, COX4I1P2, APOBEC2, MRPS10P1, RP11-1378G18.1, SLC25A21, ZNF429, AL353898.1, GTF3C3,
HSPA8P14, RP4-675G8.3, RP13-580B18.1, ANKK1, RP11-515E23.1, ARIH2, AC007919.18, HNRNPA3P9, RP11-114G11.3, TMEM202, AF111168.1, AP000445.1, AC131263.1, MITD1, DUX4L18, RP11-231C14.6, UTP6, OR5T1, FTH1P24, RP11-397G17.1, BOLA3P2, RP11-175I17.6, ZNF283, MTND2P6, ZAR1L,
CTB-55P19.1, SETP16, KLF2P1, CTC-394G3.1, FAM25EP, CTD-2186M15.1, RP11-261B23.2, CMTR2, GABPB2, RP11-96C23.12, SUDS3P1, RP3-425C14.6, RP5-860F19.8, RP13-395E19.4, AC005086.3, RP11-1134I14.2, NUP42, RP11-118B18.3, LDLRAD1, NPM1P29, SI, RP11-49C9.2, TBCCD1, ZNF726, RAP1AP,
EXOSC8, PCDHGA8, ABHD18, SETP22, RARS2, COPS5, ZNF383, CEP76, LRRC57, INSL6, CNOT2, NPM1P35, EMCN, NOX1, KCNH6, SLC60A2, IL40, RP11-570L14.1, PRR4, TTLL13, FANCD2OS, RPL7P7, RP11-486A14.1, IGHVII-20-3, ZSCAN4,
AC005086.2, IZUMO2, PPIAP2, ZNF430, SLC16A4, RP11-15J10.8, SACK1E, ZNF850, MED17, RP11-727A23.1, ZNF875, ING3, INTS6, RP11-270M14.1, MTND4P14, RPS21P4, RP11-480I12.9, RP11-531F16.3, RP11-259G18.3, AC004824.1, AC004824.2, RCL1, SEH1L, PRR9, NECTIN4-AS1,
ADAM1B, TMEM135, AC067945.3, AC111200.2, TMEM213, SUCLG2P2, PARP11, GAPVD1, RP11-483G21.3, CTB-159G17.3, CYP11A1, EXD1, AC243756.1, AC129778.2, OLAH, ADAM20, ZNF611, RP11-411B10.4, ZNF92, ICE2, DUXA, C6orf141, POT1, RLIMP1, DAND5,
TRGV3, LRRC43, AL691477.1, PLA2G4F, PXMP4, CCDC66, NRG4, E2F3P2, ZNF724, ZNF490, RMC1, DND1, DUSP11, NUP107, PRORY, AC090154.1, ACTR3C, MTND5P14, VENTXP4, PCDHGA6, KDM5A, RP13-130D24.1, ABCB7, SMG1P4, RP11-346I3.2,
VSIG1, TPTE2P1, MTPAP, AC004953.1, IQCC, SLC14A1, WNK4, AC068522.4, ECD, CHRM5, TMPPE, YWHAQP5, SCNN1A, AC007347.1, ZNF556, SPDYE1, MALRD1, BRDT, RP11-252A24.2, CHTOP, SEPTIN14, ZNF396, AFMID, METTL16, RP11-231P20.2,
NANOG, DELEC1, ZBTB3, CPSF3, GGNBP2, RPL23AP97, MDM4, ZNF468, CDHR4, TAF8, YAF2, CIBAR2, SCGB1A1, ZNF583, BTNL9, AP006285.1, AP006285.2, PAK1IP1, TMPRSS7, SPATA1, FLAD1, FAM178B, INPP5B, RPL32P3, PDE6A,
RNF32, AC024060.1, FBXO48, ZNF223, ZNF79, SPDYE2B, GJB7, COX6B2, ZNF426, COIL, ZNF486, KIN, RP1-27O5.3, MTO1, RBM48, FAR2P3, SUMO2P8, NF2, DCLRE1C, IGHVII-30-43, CFL1P1, TRIM73, SPDYE10, CTB-167G5.6, PRH1,
PLPP2, POLN, ZNF765, AC073657.1, PABIR3, TRAPPC2, ESR2, MLANA, PSMA1, GUSBP1, MGC2752, AL513412.1, FLJ42102, STAG3L3, DLEU1, ZNF141, ASB18, FBXO4, STMND1, CTB-134H23.3, ADGRD2, AL645728.1, CDH18, GTF2IP12, ART4,
PRPF39, C10orf143, NUGGC, ZNF839, RSRP1, OXNAD1, FMO1, FDXACB1, UBE2D3, EIF2A, AC007326.1, CNGB1, ARL17B, AP005901.1, WFDC2, CYB561D1, ZNF544, SUZ12P1, AP4S1, ARHGAP15, LDB3, ZNF169, RP11-606M12.1, TSG101, RP11-407P15.1
